# nuclear retinoic acid receptor binding

Organism: Homo sapiens
Source: Gene Ontology annotations
Aspect: molecular function
Evidence codes: IBA biological aspect of ancestor; IDA direct assay; IEA electronic annotation; IPI physical interaction; ISS sequence or structural similarity

Binding to a nuclear retinoic acid receptor, a ligand-regulated transcription factor belonging to the nuclear receptor superfamily.

Genes annotated directly (11):
- ACTN4 (actinin alpha 4): enables, IPI with RARA PMID:22351778
- ASXL1 (ASXL transcriptional regulator 1): enables, ISS
- CNOT1 (CCR4-NOT transcription complex subunit 1): enables, IDA PMID:16778766
- HMGA1 (high mobility group AT-hook 1): enables, IDA PMID:10428834
- MED1 (mediator complex subunit 1): enables, IPI with RARA PMID:9653119; IPI with RXRA PMID:9653119; IBA
- MED25 (mediator complex subunit 25): enables, IPI with RARA PMID:17641689
- NSD1 (nuclear receptor binding SET domain protein 1): enables, ISS
- PRAME (PRAME nuclear receptor transcriptional regulator): enables, IDA PMID:16179254
- PRMT2 (protein arginine methyltransferase 2): enables, IPI with RARA PMID:12039952; IPI with RXRA PMID:12039952
- SNW1 (SNW domain containing 1): enables, IDA PMID:11514567
- TACC1 (transforming acidic coiled-coil containing protein 1): enables, IDA PMID:20078863

Genes annotated directly: enables, IEA (5):
LRIF1, NCOR2, NRIP1, NCOA1, NR0B2

Further genes annotated to more specific terms (8):
NR1H2, PPARG, VDR, ARID5A, NR4A2, NR1H4, NCOA6, RARG

Identifier: GO:0042974
Synonyms: RAR binding
Parent terms: is a nuclear receptor binding
Child terms with annotated genes: nuclear retinoid X receptor binding (16)
